microRNA set: GO0001667 ameboidal cell migration
Species: Homo sapiens
Database: miEAA, miRWalk GO mature

microRNAs (31):
hsa-miR-421, hsa-miR-3157-5p, hsa-miR-155-5p, hsa-miR-150-5p, hsa-miR-23a-3p, hsa-miR-31-5p, hsa-miR-21-5p, hsa-miR-30a-5p, hsa-miR-425-5p, hsa-miR-126-5p, hsa-miR-940, hsa-miR-1-3p, hsa-miR-146a-5p, hsa-miR-16-5p, hsa-miR-7-5p, hsa-miR-124-3p, hsa-miR-28-5p, hsa-miR-224-5p, hsa-miR-26b-5p, hsa-miR-92a-3p, hsa-miR-23b-3p, hsa-miR-186-5p, hsa-miR-877-3p, hsa-miR-93-5p, hsa-miR-126-3p,
hsa-miR-17-5p, hsa-miR-1224-5p, hsa-let-7b-5p, hsa-miR-34a-5p, hsa-miR-484, hsa-miR-98-5p
